Disease: ovarian dysgenesis 6
Species: Rattus norvegicus
Database: Alliance of Genome Resources disease annotations
Description: A 46 XX gonadal dysgenesis that has material basis in homozygous mutation in the NUP107 gene on chromosome 12q15.
Identifier: DOID:0080498
Synonyms: ODG6
Parent terms: is a autosomal recessive disease; is a 46 XX gonadal dysgenesis
Evidence codes: IEA electronic annotation

Associated genes (1):
- Nup107 (nucleoporin 107): implicated via orthology, IEA based on NUP107 (Hsa), Nup107 (Dme)
